Organism: Homo sapiens
Source: Harmonizome dataset CTD Gene-Chemical Interactions
Set type: chemical
Association: gene-chemical associations by manual literature curation
Measurement: association by literature curation

Genes (19):
ABCC1 ABCG2 AHR AR CASP3 CEBPB CYP19A1 CYP1A1 CYP1A2 CYP1B1 CYP2C9 CYP3A4 ESR2 ESRRA ESRRB NOS2 PKM RELA SOCS3

Gene list: flavone
The simplest member of the class of flavones that consists of 4H-chromen-4-one bearing a phenyl substituent at position 2. (Chemical Entities of Biological Interest Ontology, CHEBI_42491)
Link: http://ctdbase.org/detail.go?type=chem&acc=C043562
